Double Negative Thymocyte 3 - Thoracic Thymus
Homo sapiens, Enrichr library HuBMAP ASCTplusB augmented 2022

Set type: marker genes of a cell type
Resource: https://hubmapconsortium.github.io/ccf-asct-reporter/

Genes (106):
- ARL5C (ARF like GTPase 5C)
- TFDP2 (transcription factor Dp-2)
- TRBV5-1 (T cell receptor beta variable 5-1)
- GFI1 (growth factor independent 1 transcriptional repressor)
- TRBV2 (T cell receptor beta variable 2)
- TRBV19 (T cell receptor beta variable 19)
- TRBV12-4 (T cell receptor beta variable 12-4)
- TCF7 (transcription factor 7)
- ZNRF1 (zinc and ring finger 1)
- DNTT (DNA nucleotidylexotransferase)
- RAG1 (recombination activating 1)
- TRBV5-5 (T cell receptor beta variable 5-5)
- SH2D1A (SH2 domain containing 1A)
- GATA3 (GATA binding protein 3)
- TRBV7-3 (T cell receptor beta variable 7-3)
- FYB1 (FYN binding protein 1)
- TRBV5-8 (T cell receptor beta variable 5-8)
- HEMGN (hemogen)
- AOX3P (aldehyde oxidase 3, pseudogene)
- TMSB15B (thymosin beta 15B)
- RAG2 (recombination activating 2)
- UBASH3A (ubiquitin associated and SH3 domain containing A)
- PRKCH (protein kinase C eta)
- TRDV1 (T cell receptor delta variable 1)
- ARPP21 (cAMP regulated phosphoprotein 21)
- TRBV9 (T cell receptor beta variable 9)
- TRBV6-1 (T cell receptor beta variable 6-1)
- ICOS (inducible T cell costimulator)
- HENMT1 (HEN methyltransferase 1)
- TRAV18 (T cell receptor alpha variable 18)
- THEMIS (thymocyte selection associated)
- BCL11B (BCL11 transcription factor B)
- TRBC1 (T cell receptor beta constant 1)
- CD6 (CD6 molecule)
- CAMK4 (calcium/calmodulin dependent protein kinase IV)
- PRKCQ (protein kinase C theta)
- TRBV5-4 (T cell receptor beta variable 5-4)
- ELAVL4 (ELAV like RNA binding protein 4)
- TRBV21-1 (T cell receptor beta variable 21-1 (pseudogene))
- CD1A (CD1a molecule)
- LCP2 (lymphocyte cytosolic protein 2)
- TRAV22 (T cell receptor alpha variable 22)
- ITK (IL2 inducible T cell kinase)
- TRBV6-2 (T cell receptor beta variable 6-2)
- MME (membrane metalloendopeptidase)
- TRBV6-8 (T cell receptor beta variable 6-8)
- ZNF711 (ZFX family zinc finger ZNF711)
- TRBV4-2 (T cell receptor beta variable 4-2)
- CD247 (CD247 molecule)
- CD3D (CD3 delta subunit of T-cell receptor complex)
- EFCC1 (EF-hand and coiled-coil domain containing 1)
- TRBV18 (T cell receptor beta variable 18)
- TESPA1 (thymocyte expressed, positive selection associated 1)
- TRBV7-2 (T cell receptor beta variable 7-2)
- TOX (thymocyte selection associated high mobility group box)
- KCNK5 (potassium two pore domain channel subfamily K member 5)
- TRBV28 (T cell receptor beta variable 28)
- KRT17P1 (keratin 17 pseudogene 1)
- PAFAH2 (platelet activating factor acetylhydrolase 2)
- LEF1 (lymphoid enhancer binding factor 1)
- TRBV13 (T cell receptor beta variable 13)
- IL36A (interleukin 36 alpha)
- TRBV6-6 (T cell receptor beta variable 6-6)
- MYB (MYB proto-oncogene, transcription factor)
- LCK (LCK proto-oncogene, Src family tyrosine kinase)
- PLCH1 (phospholipase C eta 1)
- SBK1 (SH3 domain binding kinase 1)
- TRBV20-1 (T cell receptor beta variable 20-1)
- MAL (mal, T cell differentiation protein (MAL blood group))
- TRBV6-4 (T cell receptor beta variable 6-4)
- CD1B (CD1b molecule)
- TRBV7-7 (T cell receptor beta variable 7-7)
- TRBV10-3 (T cell receptor beta variable 10-3)
- TSHR (thyroid stimulating hormone receptor)
- TRBV3-1 (T cell receptor beta variable 3-1)
- ABTB3 (ankyrin repeat and BTB domain containing 3)
- CD7 (CD7 molecule)
- CD96 (CD96 molecule)
- TRBV7-9 (T cell receptor beta variable 7-9)
- TRBV5-6 (T cell receptor beta variable 5-6)
- CCR9 (C-C motif chemokine receptor 9)
- CD3E (CD3 epsilon subunit of T-cell receptor complex)
- NREP (neuronal regeneration related protein)
- TRBV6-7 (T cell receptor beta variable 6-7 (non-functional))
- TRAT1 (T cell receptor associated transmembrane adaptor 1)
- PTCRA (pre T cell antigen receptor alpha)
- TRBV7-4 (T cell receptor beta variable 7-4)
- HRH2 (histamine receptor H2)
- TRBV6-5 (T cell receptor beta variable 6-5)
- TRBV14 (T cell receptor beta variable 14)
- TRBV23-1 (T cell receptor beta variable 23-1 (non-functional))
- TRBV12-3 (T cell receptor beta variable 12-3)
- TRBV12-5 (T cell receptor beta variable 12-5)
- CD1E (CD1e molecule)
- CD3G (CD3 gamma subunit of T-cell receptor complex)
- CD34 (CD34 molecule)
- TRBV7-6 (T cell receptor beta variable 7-6)
- GRAMD1B (GRAM domain containing 1B)
- BDH2 (3-hydroxybutyrate dehydrogenase 2)
- SATB1 (SATB homeobox 1)
- TRBV27 (T cell receptor beta variable 27)
- GIMAP6 (GTPase, IMAP family member 6)
- IKZF2 (IKAROS family zinc finger 2)
- ITM2A (integral membrane protein 2A)
- IPCEF1 (interaction protein for cytohesin exchange factors 1)
- ZAP70 (zeta chain of T cell receptor associated protein kinase 70)
